Life stage: 103 min post first-cleavage Ce
Species: Caenorhabditis elegans
Database: WormBase development annotations
Description: The time period encompassing the 103rd minute post first cleavage at 20 Centigrade with respect to Sulston's lineage tree.
Identifier: WBls:0000214
Parent terms: is a occurrent; is a C. elegans life stage occurring during gastrulation; part of gastrulating embryo Ce

Genes expressed at this stage: WBPaper00040986 (6):
egl-27, end-1, end-3, F38C2.7, med-2, ref-1
